Organism: Caenorhabditis elegans
Source: WormBase anatomy annotations

Genes expressed here (5):
- unc-7 (Innexin;Innexin unc-7): WBPaper00047129
- gar-3 (Muscarinic acetylcholine receptor gar-3): WBPaper00029114
- rig-6 (Contactin rig-6): WBPaper00041705
- cysl-1 (Cysteine synthase 1): WBPaper00040881
- unc-103 (Cyclic nucleotide-binding domain-containing protein;Potassium voltage-gated channel unc-103): WBPaper00027020

Structure: PCAR
Sensory neuron of postcloacal sensilla in male
Identifier: WBbt:0004407
Parent terms: is a PCA; part of cloacal ganglion; part of postcloacal sensillum right
